Relations of Homo sapiens NIBAN1 in MSigDB transcription factor motif sets, through Pathway Commons

NIBAN1 has its expression controlled by DDIT3; ETV4; GTF3A; HMGA1; RELA; SMAD1; SMAD4; SP1; TFAP2A; TFAP2C; TFDP1.